# Neoplasms, Experimental (part 1 of 3)

Organism: Homo sapiens
Source: Harmonizome dataset CTD Gene-Disease Associations
Set type: disease
Association: gene-disease associations by manual literature curation
Measurement: association by literature curation

Genes (6757):
MIR506, PCNA, IFNB1, RELA, ENO2, ABL1, KRAS, URI1, AHR, TNF, MIR34B, IL12B, IL12A, PRNP, F2R, IFNG, HRAS, KIF11, SPARC, TP53, VEGFA, BCR, SPP1, NQO1, BSG,
TNFSF10, TOB1, NRAS, HGF, HRH2, PUF60, ERBB2, CDK4, IL2, ARNT, CCND1, BCL2, CASP3, BAX, CDKN1A, IL6, MYC, BCL2L1, CASP9, JUN, CASP8, CCNB1, AKT1, MAPK1, PARP1,
MAPK3, CDKN1B, IL1B, EGFR, NFKBIA, CDK1, PTGS2, CAT, MKI67, MMP9, H2AX, CXCL8, STAT3, TGFB1, RB1, CYP1A1, GSTP1, BIRC5, GADD45A, HMOX1, XIAP, CDK2, NOS2, NFKB1, SOD2,
FOS, GSK3B, MAPK8, CCL2, BAD, EGR1, MMP2, TIMP1, DDIT3, ATF3, ABCB1, MDM2, CASP7, CCNA2, IL10, FAS, ABCC1, HIF1A, TOP2A, VCAM1, CTNNB1, PPARG, MMP3, IGF1, BRCA1,
FASLG, HSPB1, TYMS, CYP1A2, MCL1, SERPINE1, BID, RAD51, ICAM1, IL4, MGMT, CYP1B1, SERPINB2, BAK1, CEBPB, CYP3A4, MAPK14, COL1A1, MTOR, CYP2E1, SRC, GSTM1, CYCS, BIRC3, PTEN,
GDF15, TNFRSF10B, E2F1, FASN, CDKN2A, IGF1R, ALB, EGF, IL1A, COL1A2, CXCL10, BBC3, THBS1, FN1, CD44, CCNE1, IGFBP3, MMP13, BIRC2, GSR, CDKN1C, GJA1, TH, GPX1, HSPA5,
PLAU, ABCC2, SLC2A1, INSIG1, ACTA2, MMP1, MAPK9, CXCL1, G6PD, IKBKB, CXCR4, XBP1, GCLC, MPO, DNMT1, SOD1, SP1, MAP2K1, NFE2L2, ATM, PMAIP1, UGT1A1, ODC1, FOSL1, APP,
GADD45B, STAT1, CXCL12, F3, HPRT1, CFLAR, IER3, POR, CSF2, TAGLN, SLC16A1, S100A8, STMN1, CEBPA, ALDH1A1, BECN1, CDC20, CCL3, BDNF, TIMP2, NOS3, IGFBP5, S100A9, HSP90AA1, HSPA1A,
LPL, CCL5, CLU, VIM, FGF2, GSTT1, HSPE1, FYN, RRM2, IRS1, CCND3, ID2, NR3C1, HSPA8, CASP4, EDN1, GPX3, CD36, RAF1, APAF1, EPHX1, CDH1, CCNG1, BCL2L11, RPS6,
TXNIP, PTTG1, ESR1, CDC25C, CASP6, ABCC3, EIF4EBP1, GATA3, ANXA2, HMGB2, NUPR1, CRYAB, TERT, UBE2C, SREBF1, LGALS3, AURKA, PDGFRB, CHEK1, CXCL2, CCN2, FHL2, DUSP1, VLDLR, JUNB,
AFP, RGS2, ANXA3, TNC, COL3A1, GCLM, HSPD1, TXNRD1, CTSD, SOCS3, RPS6KB1, AIFM1, SLC3A2, TFRC, NUSAP1, LEP, PTGS1, MSH2, LCN2, BTG2, GSTA4, CASP2, ANXA1, TGFBR2, ABCG2,
CD14, IL18, PPP1R15A, LDHA, KDR, EDNRB, DDIT4, PLA2G2A, TLR4, TGFB2, FLT1, GSTA1, CASP12, FKBP5, DIABLO, SMAD3, AREG, IL33R, KLF4, TGFA, CHUK, G0S2, FOXO1, CASP1, SAT1,
CCND2, NR1I2, RAMP1, XRCC6, MAD2L1, CTSB, BUB1, PPARA, NRP1, MSMO1, IGF2, KRT8, NR4A1, LGALS8, PLAT, CAV1, LYN, MAP1LC3B, BNIP3, APOE, SMAD7, AURKB, INHBA, EMP1, PECAM1,
TIMP3, XDH, MAOA, KLF5, STC2, ITGB1, GPX2, CTSL, PLK2, PTK2, KCTD12, TMPO, CYBA, DUSP5, HDAC1, FSHB, DHFR, SCD, GFAP, AGT, LDHB, IL1R2, GSTA2, S100P, HMGCS1,
GSTM3, HMGCR, ATF4, B2M, GAPDH, CDK6, MT1A, CCNB2, DPYD, DCN, PRKDC, FABP4, CHEK2, IL1RN, BUB1B, AR, CDKN2B, ME1, LMNB1, ASS1, NME1, PKM, SQSTM1, PRKCB, GSTM2,
TNFRSF1A, PRKCA, TK1, E2F3, PLK1, UNG, CCNG2, SGK1, APEX1, ADM, ID3, CYP2C9, CD9, BMP4, PCK1, LMCD1, CREB1, TFF1, DUSP6, SKP2, DKK1, GADD45G, CRABP2, PDGFA, MCM7,
PROM1, ALDOA, PLTP, PDGFRA, LBP, CCN1, UGT1A8, ITPR1, PRC1, DHRS3, LGALS1, MCM2, SIRT1, MCM6, LHB, CALR, PDGFB, RGS4, LDLR, HSPH1, SOX4, IFIT1, MYB, HSPA1B, TNFAIP3,
CD40, TPD52L1, EPCAM, HMGB1, KIF2C, IFITM1, XRCC5, COL6A3, CCNE2, BCL6, S100A10, ALDH2, INS, PRKCD, RARA, XRCC3, KRT18, ADIPOQ, CCN4, SP3, HSF1, XRCC1, SPHK1, FDFT1, C1S,
AKT2, EIF4E, PLAUR, F2, ABCC4, SQLE, PTHLH, IGFBP4, ABCC5, SMAD2, SDC2, VCAN, KEAP1, CYP11A1, BTG1, HES1, LOX, ASNS, DUSP4, SFRP2, ACTB, TFDP1, POLA1, CDA, SDC1,
PTX3, ANGPTL4, CDC6, CYP19A1, UGT1A6, KIT, PPARD, RACGAP1, AGR2, UGT1A9, CCL20, HBEGF, MALAT1, SLC30A1, DNMT3A, CEBPD, PMP22, FDPS, TMSB10, LCK, MAP2K6, GSS, SFN, EIF5, FGF1,
MAP2K4, BRCA2, TNFSF11, RUNX2, GSTA3, GLUL, PHLDA1, HSP90B1, FST, MCM5, RRAS, CST3, NDRG1, TSC22D1, KRT19, COL11A1, HDAC2, HSPB8, NGF, CP, TPI1, EPO, STAR, RRM2B, CDKN3,
CTH, ENO1, TGFB3, TPM1, ATF5, ACACA, APOB, ARF1, TOP1, IL1R1, SLC2A2, SULT1A1, CAPN2, SLC7A11, TNFRSF21, TTK, ID1, ACAA2, ARL4C, MT2A, BLVRB, WNT5A, EP300, ERCC1, TSC22D3,
CREBBP, ITGAM, SRXN1, FEN1, PROCR, COL4A1, OCLN, COL5A2, TRAF1, NOX4, CITED2, DNAJB9, TAP1, ARHGDIB, NAMPT, EEF1A1, GSTO1, HADH, KRT5, NREP, GLS, MARCKS, CDC42, MCM4, ATP2A2,
UGT1A7, RFC5, KAT2B, TSC2, GGT1, FOXM1, KPNA2, KIF23, PLA2G4A, PTP4A1, CDKN2C, CDH2, CKS1B, GEM, POSTN, FGF7, SLC7A5, MAP3K5, INSR, PTGES, GLRX, IDI1, MBP, DNAJB1, TNFRSF11B,
DUSP10, NCF1, MET, SNCA, NFKB2, NEDD9, UBC, AXL, KRT17, TP53INP1, BGN, MXD1, RFC3, TFPI, CYBB, RAC1, FBXO32, JAK2, TNFRSF10A, CRKL, PON1, PML, SLPI, IGFBP1, GHR,
CDC25B, SOCS1, RBL1, APC, CENPF, RAD50, IGFBP2, MAP2K2, CSF1R, NFKBIB, EGR2, LIG1, PRDX2, ADAMTS1, SOX9, ACSL1, CD24, GPT, RECK, DFFB, ENPP2, MT1X, VEGFC, CENPA, IGFBP7,
ANKRD1, ABCA1, LIF, CREM, GSN, CBS, FHL1, HDAC4, UPP1, TCF7L2, MYO5A, SELENOP, CD59, GRB10, GPNMB, SLC20A1, ATF2, HSPA4, ITGAV, PIK3R1, EZR, FUT8, NR2F1, RASSF1, AKR1C3,
THBD, CKS2, NR1H3, SRM, CLDN7, ZEB1, POU5F1, HELLS, CKM, SESN2, MYLK, CLDN1, NR1I3, ARG1, LMNA, HPGD, KLF10, NES, AKR1C1, MYH10, ERBB4, ALPL, GUSB, RAD51AP1, ERCC2,
PSRC1, PSAT1, CD38, CX3CL1, NPM1, MT3, IFI30, PIR, KLF2, PTCH1, CPE, MLH1, NDC80, JAK1, CYB5A, CXCL9, GCH1, SLC2A3, TNFSF9, ATR, CCNF, DNAJA1, PIK3CA, AKR1B1, ALAS1,
XAF1, CLTC, FZD2, ARL6IP5, TFPI2, TEK, VWF, HMMR, TCF4, AQP3, PDIA3, TRIB3, ANXA5, EFNA1, ZFP36L1, PALLD, OAS1, DLK1, FGFR2, FTH1, NPPB, TLR2, STIP1, RELB, BCL3,
MAP2K3, SERPINE2, LAMC1, CCL4, COL6A1, MYBL2, ENC1, CYP3A5, C3, DST, PIGA, LY6E, BNIP3L, HERPUD1, PLCB1, PCK2, KLF6, ATP7A, CD52, HNF4A, CKB, UGT1A10, BCL2L2, ACOX2, IHH,
IKBKG, MMP10, POLE2, KLHL24, RRAD, NFIB, CCR2, DKK3, PRL, JUND, HBB, PPIA, DAB2, SLC22A7, GJB2, CPT1B, SHC1, FOSL2, ITGB4, CDCA3, ECI1, CTSH, SOX17, NFE2L1, LTBP1,
SEMA3C, BMP5, SLC2A4, BCL2A1, HSPA9, QKI, ACKR3, HSD11B1, SOCS2, FANCG, CDKN2D, PPBP, VDR, NEK2, NDUFS8, NFIL3, OGG1, AKAP12, CD4, SELE, PHGDH, DAPK1, RBP1, IL6ST, SERPINH1,
MCM3, SLC40A1, ACADM, NOLC1, SPAG5, IL13, CFTR, ITGA5, MTHFD2, RPA3, CD40LG, RPSA, CAPN1, NOTCH1, ZFP36, EEF2, HSP90AB1, ECH1, ERN1, NCF2, TAC1, DSC2, PGK1, SMAD1, MT1E,
ACTG2, PDK1, LTF, NRIP1, SLC29A1, WT1, TNFRSF12A, H2BC5, EPHX2, TFF2, TYMP, ISG15, MAF, GCNT2, MCAM, SULF2, BAG1, FGFR1, HSD3B1, RET, ATP1B1, ADA, GBP2, CYP26B1, ANGPT1,
FMO5, KLK3, FOSB, SESN1, FCGR2B, ERRFI1, MSH6, MAPT, MAPKAPK2, GPER1, CD69, ADD3, CYP17A1, RXRA, COL4A2, ACHE, RRM1, BMP2, KIF20A, ZMAT3, IL7R, HTRA1, EREG, SLC22A5, CXCL5,
TSPO, GFI1, CHI3L1, MAP3K6, SRGN, TPX2, FMO3, GCK, TF, UGCG, SCARB1, GAL, WEE1, CENPU, KITLG, SRPX, PDK4, IRF1, CYP2B6, SPON1, RAC2, TP73, PKDCC, DLGAP5, H1-2,
RUNX1, RARB, G6PC1, FOXP3, LBH, MBD1, BST2, MUC1, HNRNPA2B1, GSTK1, LTB, SLCO2A1, CNN1, PDE4B, PPARGC1A, MGST1, EDNRA, ESR2, HSPA6, BHLHE40, CENPE, CYP2D6, CRYZ, WWTR1, CD151,
HSD17B2, MME, CRP, KRT6A, AKR1B10, ANKH, PHLDA3, PHLDA2, CYP7A1, DNMT3B, TNFRSF1B, USP18, SOX2, KRT15, ETV4, CSE1L, PTPRG, BIK, MGP, NAT1, CDC25A, HSPA2, LTBP2, LYZ, DYNLL1,
CDH11, OLFML3, KIF15, PHEX, ASPH, PTGR1, IFRD1, IL15, ANPEP, LEF1, MAFF, PRDX6, PLSCR1, MELK, TUBA4A, EGR3, ETS2, ALCAM, LAMC2, RBM24, IL5, NBL1, HCK, ADCY7, STX3,
OLFM1, WNT4, DNAJC3, TRAF2, PLK4, ELF3, GJB1, JAG1, A2M, TGIF1, MYBBP1A, CBX5, MMP12, CTTN, STK17B, CSF1, TYR, CBR1, SLC31A1, RND3, ETS1, CLDN4, RHOB, BAG3, PRKAA1,
ALOX5, FBLN1, ITGB2, PRLR, SDS, TFAP2A, CA12, EIF4G2, TMT1A, PER1, GAP43, AQP1, XPC, ANLN, PLD1, IGFBP6, AOX1, MXI1, TWIST1, SPRR1A, ST3GAL1, BCAT2, CSK, BMP7, ACAT2,
OAT, PRDX1, TNFAIP6, FCER1G, GLIPR1, CCL8, SPSB1, HTRA2, PBK, OSMR, SULT2A1, PITPNC1, LIMCH1, ARHGEF2, KLF13, CTSS, TKT, LITAF, CHAC1, CALCA, ADAM17, RGS1, ACADVL, PBX1, EIF1,
HAS2, BACE1, MT-CO2, DUSP2, SDC4, CXCL3, TUBB3, UCP2, BMAL1, INHBB, TJP1, CCL7, CRABP1, FANCC, DEK, DHRS9, IFI6, GPC1, ANXA4, MIF, ITGA2, SYNCRIP, MFGE8, NFAT5, CD47,
S100G, S100A4, S100A6, EPAS1, MAP2, SLC19A1, COX5B, PCDH7, NEXN, MBNL1, PTPRE, MYOF, NTRK2, MGST2, S1PR1, FADS1, MAP3K1, ABCB11, NPY, TP53I3, LXN, ILK, MMP7, AK4, THY1,
ORM1, COX6A1, TMEM158, FXYD3, FNDC3B, TIPIN, APOA4, PLIN2, MFAP2, YES1, DVL1, UGDH, TAT, CD86, CD8A, FANCD2, PSMB5, ACACB, CDCA8, S100A11, XPA, CD68, TPM3, ABLIM1, TANK,
RCAN1, SERPINB5, ERCC5, SPON2, GFRA1, FTL, IL11, NR4A3, GAS6, MLPH, YWHAE, UBD, IL4R, UBE2D2, EXOSC2, ARRDC2, P4HA2, SPINK1, TNFRSF11A, TMSB4X, RFC4, SMC4, TPD52, LAMA5, LPAR6,
NKD2, REL, IDH2, IFIT3, ATP2B1, IL17A, GSTT2, IRS2, EIF2AK3, IL32, CALD1, ANGPT2, E2F2, LIMA1, PKP2, TRIM16, CDH3, ORC1, DUT, LPIN1, GPX4, NPPA, PGR, P4HB, IDH1,
FHIT, CCN5, H1-0, YWHAZ, NDRG2, TRPV1, MOK, E2F4, PRR16, SPRR2A, NID2, SIAH2, P2RX4, H4C3, EIF2S2, TRIB2, TYROBP, MAP1B, LAMB3, NFATC1, LGALS3BP, RORA, NCAPH, TCF19, CYP4B1,
NQO2, MMP14, NRG1, BGLAP, SCNN1A, FRZB, SCPEP1, SERTAD1, PPP3CA, ALDH3A1, SFRP1, DNAJB4, PSMA1, TNS1, COQ8A, ASF1B, RBBP4, DPP4, MMP16, CLIP4, VASN, TGM2, NR4A2, GNAS, FABP1,
PGD, CEP68, HLA-F, SPTBN1, CACYBP, FBLN2, CCPG1, RANBP1, TRADD, DEPP1, LUM, TMEM97, FABP5, PIM1, ITGA6, RBP4, ALAD, ROR1, IGF2R, ROCK1, EPHA2, SNAI2, KYNU, FADD, IFI44,
EIF3A, RHOU, TGFBR3, FCGR2A, GDF10, GLI1, NAT2, FOXO3, FBN1, COL18A1, SNAI1, HEXB, LTA, AIF1L, CYP7B1, DHCR24, DDC, NCOA3, DFFA, CES3, CSF3, CD74, ITGA3, COL6A2, NASP,
MATN2, NET1, DDIT4L, DEPDC1B, CYP26A1, LPAR1, RSAD2, NCAPG, PRSS23, EFNB2, PTGER2, GNAI2, ACLY, CACNA2D1, KRT14, THBS2, GPAM, ELMO1, EIF2A, AHRR, OGDH, CD81, SLC39A8, CDC45, TALDO1,
MYOG, TUBB2A, INSIG2, FBP1, DES, EHHADH, ABCC6, CES2, PDX1, CDCA7, H2BC21, ETFB, TM4SF1, ELAVL1, APLP2, GAMT, COL5A1, IL23A, TSHB, ADAM19, RFC2, NFYA, KIF4A, CHD2, CYP3A7,
NTN4, MAD1L1, CUL5, ADORA2A, ELOVL6, RND1, CGA, TACC3, PPP2CA, OPTN, NID1, DDB2, FLNB, DBN1, CDK5, RAN, APOA1, ACTC1, TNNI3, SERPINB1, XPO1, MLLT11, CXCL16, BMI1, LAMB1,
TRIM2, FSTL1, CACNA1C, APLN, RBPMS, DEPDC1, IL24, F2RL1, HMOX2, ALDH1A3, ARRDC3, TPM4, PNPLA2, ITGBL1, NBN, CTNNA1, SHMT1, GPAT3, HNRNPH1, PPM1D, PLN, CD55, ATF6, GSTM5, ERBB3,
HAL, ARG2, KRT23, PLOD2, ARHGDIA, TXN, COX5A, PSMD12, CDH13, BDH1, H3-4, RHOC, CEP55, WSB1, PAK1, BLM, PF4, MAP3K8, HMGA1, MCM10, HHIP, ACP3, GABARAPL1, GDNF, PTK2B,
EIF2S1, TRIB1, CYB5R3, SPC25, CEACAM1, EPOR, MED1, PDLIM7, GAS1, ACO1, CCL11, GOT1, FKBP1B, CD53, MYL2, COX17, CABLES1, MERTK, PRKCI, EGLN3, CALM1, TGFBR1, GAS2L3, FCHSD2, TCF21,
LARP6, FABP6, MADD, RERG, ANXA6, ATP8B1, PNRC1, UMPS, CSRP3, IVNS1ABP, CISH, OLR1, RASL11B, TSLP, TFDP2, CYLD, DUSP14, FAM107B, PPIF, FUS, SLC37A4, TNFAIP8, PSMC2, IER5, GREB1,
GINS2, SMC2, TIA1, VDAC1, SDHA, VCL, KLK6, PTP4A3, IDS, COL13A1, FMOD, PDCD4, UCHL1, KRT1, AK2, EFEMP1, MDK, COX6A2, LTBR, CLGN, DTYMK, TSPAN8, HMGCS2, SLC22A8, HSD17B4,
CCNA1, BTG3, APOC1, SLC27A2, BRAF, P4HA1, IDH3A, ACSL3, NELL2, NDUFV1, TSPAN4, ITGB3, FABP3, ABCB4, SOD3, ZNF552, MAP4, CST6, SULF1, PDCD5, ARRB1, SNX10, TCF3, ATP2A1, CACNA1A,
PCOLCE, PPP1CB, NFKBIZ, STAT5A, FOLR1, E2F8, LCAT, GATA6, ACO2, MYH7, ANKRD13C-DT, CYP2C8, CYP2A6, PRSS8, GTSE1, ALDH6A1, SFPQ, EVI2A, VGF, RGCC, UBE2L6, ATP5IF1, HPCAL1, IDO1, NFATC3,
FOXN3, NDUFA13, NEAT1, COX7A2, KDM4B, FKBP1A, EEF1G, TUBB, PRKAA2, IER2, ISG20, PAICS, TFF3, SLC11A2, CFD, DBI, GATA4, SELL, FKBP4, SERPINA1, CDC34, HNRNPA1, EMP2, ATAD2, HDAC3,
PRF1, ATP5PO, TRAF4, OSBPL10, FAM110C, PERP, HSDL2, SKIC8, ATG3, ITGB5, ERCC4, FBXO5, TNFRSF19, CDC37, CCAR1, ARHGAP22, NEK4, TCF7, SRI, CYP27A1, NUCB2, HDC, FSCN1, UQCRC2, RUNX3,
SOAT1, SELP, DGAT2, MYL9, CYP24A1, FADS2, CIDEA, HMGA2, PTPRC, KCNK2, PMS2, IRX3, PALS2, UQCRFS1, CD27, GREM1, DHRS2, MPG, DUSP8, CD80, PSAP, ACADL, SFTPB, CFB, HDGF,
PIK3R5, NDUFB2, PDLIM3, TBX21, E2F5, LTBP4, WNT11, LY6D, WWOX, YWHAH, MKNK2, IFI27, SOX18, TBL1XR1, ATP2B4, CNR1, HSD17B7, STAT6, PAPSS2, NFIX, NOS1, NKAIN1, UHRF1, MAP4K1, TMEM47,
DCT, PFKM, QSOX1, TIMELESS, IFITM3, NAB2, HIPK2, NHERF1, NOL3, SYT1, PITX2, SYNGR1, FGD4, CES1, RHOBTB3, RTKN, PRKCE, TUBA1A, NCAM1, GMNN, ADRB2, CXCL14, LSS, CA2, SORBS1,
DMBT1, HIGD1A, BCAR3, GHITM, MT1M, HSPBAP1, RGS20, KRT80, FGA, DHCR7, ADAM10, TCF12, PRPS1, PPP1R2, PCLAF, HIBCH, ECE1, SMAD4, OSGIN1, HSD11B2, COMT, DCK, H19, NIBAN1, RPS27L,
ABCG1, PLPP3, KCNH2, RPL6, FGF9, EIF5A, RASD1, LIFR, DIO2, SERPINB8, RGS10, KRT13, ANK2, ABCA5, FAM107A, RAD51C, COL12A1, ATP1B3, PDLIM1, KPNB1, CELF2, BEX1, MPC2, S100A14, CD3E,
FAM110B, KIFAP3, EFNB3, SPTAN1, CPT1A, ANP32A, GLA, ERCC6, ANTXR1, CSTA, SULT1C2, GALM, TRAF3, OGN, GPR137B, COX7B, ARTN, GOLGA8A, HNRNPC, GRN, PER2, FGFR3, ECT2, DECR1, PDK2,
NPC2, PCSK5, ADORA3, BAMBI, EGLN1, LOXL2, ATP6V1A, HNRNPAB, PSMA7, ANGPTL2, CENPK, MYL1, RBMS1, NGEF, HSPA4L, ACE, CDO1, PDE5A, EZH2, EXO1, MYH6, CDCA5, MYLIP, SLC27A1, SAA3P,
VCP, OXTR, TUBB2B, LAMA3, SLC1A5, MIR22HG, MPZL2, MPP7, TNK2, TIMM13, CPEB2, N4BP2L1, DHX9, FZD5, PPP1R3B, PLXNA2, TPMT, GSPT1, HAND2, CTPS1, TNFRSF18, FAM171A1, PAFAH1B1, ESPL1, IFIT2,
RGS16, MEF2C, TBX3, ATP5F1B, KCNA5, KIFC1, RAD54L, GLO1, PPL, SPTLC2, BACH1, ALDH4A1, P2RY2, PA2G4, KCND2, PLA2G7, ZWINT, IRF7, ACTA1, PDSS1, EEIG1, SMYD3, PNKD, LFNG, XCL1,
PROS1, ALOX5AP, ASPM, RBL2, CAPG, CXCL11, USP2, EPB41L2, MGAT3, NLRP12, PLAA, DACT1, GLB1, ECM1, PTBP1, CD274, GAS7, L1CAM, TMEM156, ACOT1, RGL1, PLEKHO1, RRAGD, FRK, TSPAN5,
KCNN4, IL13RA1, MT1G, LAMP2, NPR3, SHCBP1, C5, CHAT, MYCN, MVD, VAV3, EFHD1, NANOG, PRKD3, NOG, GULP1, RPS6KA2, SDCBP, LMO7, UGP2, CGREF1, BLNK, CYC1, PELI1, KLF9,
THRSP, UGT1A3, PCSK9, NR5A1, CKAP2, DCLK1, GUCY1B1, AHCY, SLC16A3, IRAK1, IL7, CCR7, TP63, NEFL, PPAN, HOXA5, PXDN, BORA, CIT, ROBO1, FAR1, SRPK1, CEMIP, ISLR, IL15RA,
HSPA12A, PPAT, FBXO30, MMD, ERCC6L, SET, CALB1, PRIM1, WARS1, HADHB, WIPI1, AKAP9, PGF, NEFM, CFL1, UGT2B15, PTGDS, PSEN1, TNNT2, PSMB1, SMPD3, STC1, RPS6KA3, FOXA2, HNF1A,
MAPK11, RARRES1, BMF, TRAP1, RBBP8, PRKCH, DLC1, FAM20C, PLCG2, CSPG4, CD3G, NMU, WNT3A, TNFRSF14, CIDEB, NCOA1, GAD1, ELAPOR1, LIPC, SYT7, CBX2, SRPX2, SEC61G, FAR2, TSPAN3,
PSMB4, CDT1, ELN, SMOX, SAA1, IL2RA, PSMB6, RASA1, PINK1, HDAC5, MAPK13, BMP1, E2F7, FIGNL1, DTL, PFKFB3, TIPARP, RASA3, ITM2B, ZMIZ1, ST8SIA4, TIMM23, MBD2, SEPTIN11, TGM1,
CSNK2A1, PSMC5, AKR1C2, C1QA, SULT1E1, CD83, ARC, FANCI, TNFRSF25, AGRN, ABHD4, LRG1, KDELR3, ST3GAL5, ITPR3, TNNC1, STAT4, SCD5, PLK3, CA9, MECP2, NFIA, HK2, PTGER4, UBL3,
NDUFA9, OAS3, ZNF385B, TAFA5, GCNT3, QPCT, PLD3, PKIA, ARHGAP26, REV3L, SMTN, ANKRD11, ESPN, ZMYND8, FOXC1, PRKAR2B, NPC1, PCSK6, NOTCH2, GSK3A, TPP1, FBLN5, CORO1A, CMBL, ALOX12,
SRSF5, MASP1, PNP, NAP1L1, TRIP13, RHOA, UGT2B17, ALDOC, RELN, ALAS2, NR2F2, BMP6, NUCLEOLIN, CCNC, CSNK2A2, IRAK2, IFNGR2, THRA, TUBA8, PELO, COL5A3, EFEMP2, LGR5, GFPT1, AIFM2,
TUBB4B, FILIP1L, ENAH, ARHGAP5, CD70, SEC62, KNG1, GAS2L1, HLA-G, HNRNPM, HSPG2, AMFR, PNMT, CDC73, LMO2, SERTAD4, PLG, HSPA1L, APOD, PAX6, BHMT, CXADR, STAT5B, DKC1, CAV2,
FGF10, PIK3R3, SLIT2, TOP2B, TTC3, KIF22, IFNA1, LIPG, DAP, SUCLG1, TBC1D24, LPCAT1, PIMREG, BAIAP2L1, LPP, RAPH1, IL12RB1, PLEKHA6, NNAT, FAM13A, LRP1, ECHS1, BCAT1, RTN4, NR1D1,
FMO1, ITGAX, YWHAQ, NT5DC2, EMP3, GRB14, CHAF1A, TAGLN2, BMPR2, LAD1, PDCD10, PBX3, SPRR1B, ORC4, ARHGAP10, COMMD3, ENO3, PFKP, GH1, SLC6A3, TJP3, FBXO9, COLEC12, RIT1, NRN1,
NCOA2, PKLR, BOK, WFDC2, PSMA5, AMACR, RAMP2, IL2RB, EIF4G1, RAD23B, RETSAT, STAT2, ADIPOR2, MAT2A, GPD1, CAMK2A, MTHFR, EDA2R, TSPAN31, PPP1R3C, ZNF165, ULBP2, GTF2E2, CEACAM6, MCCC1,
TEAD4, FGFR1OP2, CCNDBP1, RBCK1, AP3M2, CHFR, TRRAP, NMNAT2, MTF2, TGIF2, DCXR, ISYNA1, CEL, ENTPD5, PXN, TRAF6, FOXQ1, PTPRD, EIF4A2, PTN, ZBTB20, F8, NUCKS1, SLC25A30, EPHA1,
PARD3, CD34, STEAP1, PSD3, MCF2L, MAPK7, TPP2, MYD88, SLC22A6, ACAT1, SLC5A5, VHL, NCAPG2, AXIN2, NOCT, IVL, EIF4A1, BIRC7, CPEB4, DAG1, MKNK1, POLD4, CPD, TRIM24, STARD4,
CD3D, HMGN3, ZWILCH, MACF1, PAX8, LHFPL6, TARS1, HINT1, S1PR3, ATG7, BZW1, CYP2C19, ITGAE, MND1, SCX, PTGES3, SPTBN2, SH3YL1, SPR, ADAMTS2, ABHD11, THRB, ROCK2, ZFP36L2, CROT,
FOXA1, CYP2S1, RAB31, SLC2A5, NDFIP2, BTBD3, CADPS2, TDG, KNTC1, COCH, SDHB, PFN1, CSTF3, NDRG4, IRF3, PAK2, MYH11, NUP58, SRD5A1, ITGB6, MGST3, DNAJB6, RYR2, IL6R, KIF20B,
ZBTB16, FMO2, DLGAP4, RFFL, BUB3, IL18R1, MTA1, NUAK1, PHLDB2, ST3GAL2, ADI1, FGG, PHB1, ATP5F1A, LHCGR, ITGA1, SMAD6, WDHD1, B4GALT1, ARID5B, UBE2H, ATXN3, IFITM2, ESM1, ZYX,
HJURP, RGS5, PTGIS, SLC7A2, GAD2, TNFAIP2, POLD1, ATG5, ZFAND2A, PRDX3, CENPO, AFF1, OSBPL5, FDXR, CYB5R2, NTRK1, PODXL, PPP1R16B, RGMB, ZIC2, FUBP1, TMC5, EMB, PLEKHF1, MRPL49,
IMPACT, SLC7A8, RDH10, GALE, SLC38A4, SP4, DDX21, CRYL1, WLS, SLC67A1, ACOT7, CDC7, SUMO1, TOPBP1, SLC38A2, CTSK, ACP5, DLD, SLC16A6, GRB2, ACSL5, GSTA5, EHMT2, EEF1A2, PDGFC,
BSCL2, TFAP2C, MAPK12, NOP56, CLCA1, CDK5R1, TNFSF4, SMO, RABGAP1L, MTHFD1L, CLIP1, PPM1B, PPM1A, ELOVL3, ALG2, THYN1, PLLP, INPP4B, DAPK2, WAS, CEP57, TFB1M, PKMYT1, RNF14, MBNL3

Link: http://ctdbase.org/detail.go?type=disease&acc=MESH:D009374
